GO term: 6-phosphofructokinase complex
Species: Gallus gallus
Database: Gene Ontology annotations
Description: A protein complex that possesses 6-phosphofructokinase activity; homodimeric, homooctameric, and allosteric homotetrameric forms are known.
Identifier: GO:0005945
Parent terms: is a transferase complex, transferring phosphorus-containing groups; part of cytosol
Aspect: cellular component
Evidence codes: IBA biological aspect of ancestor; IEA electronic annotation

Genes annotated directly (3):
- PFKL (phosphofructokinase, liver type): part of, IBA; IEA
- PFKP (phosphofructokinase, platelet): part of, IBA
- PFKM (phosphofructokinase, muscle): part of, IBA; IEA
